# CTCF FIBROBLASTOFVILLOUSMESENCHYME HG19

Organism: Homo sapiens
Source: ChEA3, ENCODE ChIP-seq library
Content: genes bound by the factor in one ENCODE ChIP-seq experiment

Putative targets (2128):
AAAS, AADAT, AAMP, AANAT, AARS2, ABCA15P, ABCA17P, ABCA2, ABCA3, ABCB8, ABCC10, ABCC3, ABCD4, ABCE1, ABHD3, ABHD5, ABHD6, ABHD8, ABI1, ABLIM3, ABR, ACAD8, ACAT1, ACBD5, ACBD7,
ACCS, ACER2, ACKR3, ACOT11, ACOT13, ACP2, ACTA2, ACTL10, ACVR1C, ACYP2, ADAM17, ADAM19, ADAM30, ADAM32, ADAMTS1, ADAMTS17, ADAMTS7, ADCK5, ADCY1, ADGRG6, ADK, ADM, ADORA2B, ADPRS, ADRA1B,
ADSS2, AFF1, AFMID, AGAP2-AS1, AGBL3, AGFG1, AGO1, AGPS, AHCY, AHCYL1, AKR1B1, ALAD, ALCAM, ALDH1B1, ALDH3A2, ALDH5A1, ALDH7A1, ALG10, ALG13, ALG3, ALG5, ALKBH2, ALKBH4, ALKBH5, ALOXE3,
ALPL, AMDHD1, AMFR, ANAPC2, ANGPT2, ANKH, ANKIB1, ANKRD10, ANKRD13D, ANKRD18DP, ANKRD2, ANKRD31, ANKRD39, ANKRD44, ANKRD46, ANKRD52, ANKRD6, ANKRD63, ANKS6, ANO3, ANO6, ANP32B, ANTXR1, ANXA2P2, ANXA5,
ANXA7, AOX1, AP2A2, AP3S1, AP4B1, AP4E1, APBA3, APBB2, API5, APOBEC3C, APOO, AQP3, AQR, ARB2A, ARHGAP22, ARHGAP40, ARHGAP5, ARHGDIA, ARHGEF2, ARID5A, ARL2, ARL2-SNX15, ARL4A, ARL8B, ARMC10,
ARMC5, ARPC1A, ARPC3, ARSA, ARSK, ARV1, ASAH1, ASB6, ASB8, ASF1A, ASIC1, ASNS, ASNSD1, ATAD1, ATAD2B, ATG16L1, ATG16L2, ATL3, ATM, ATMIN, ATN1, ATOSA, ATP10D, ATP5ME, ATP5MK,
ATP6V0B, ATP6V0D1, ATP6V0E2, ATP6V1D, ATP6V1G1, ATP6V1G2, ATP7A, ATP9B, ATPAF2, ATXN1, ATXN3, ATXN7L1, AURKAIP1, AXDND1, AXIN1, AZI2, B3GALNT2, B3GALT4, B3GLCT, B4GALNT1, BACE1, BACE2, BAG1, BAIAP2L1, BAK1,
BAMBI, BARX2, BATF2, BAZ1B, BAZ2A, BBS5, BCAR3, BCAS4, BCAT2, BCL2L1, BCL7C, BCRP2, BDH2, BDNF-AS, BECN1, BEND3, BICDL3P, BICRA, BIK, BIRC2, BIRC3, BLM, BLOC1S4, BMF, BMP1,
BNC2, BNIP1, BOD1L1, BOLA3, BOLA3-DT, BOLL, BORCS5, BPGM, BPTF, BRAT1, BRD7, BRIX1, BRMS1, BRWD1, BRWD3, BTBD17, BTBD18, BTC, BTD, BUB3, BYSL, C1GALT1, C1QBP, C1QL4, C1R,
C1RL, C1S, C2CD3, C2CD5, CA13, CAB39, CAB39L, CACNA1C, CACNG7, CAD, CADM1, CALB2, CALHM5, CAMK2D, CAMLG, CAMTA2, CAPN1, CAPN5, CAPZA2, CARD8, CARD8-AS1, CARM1, CASD1, CASP10, CASP2,
CASP3, CASP7, CASTOR3P, CATSPER4, CATSPERD, CATSPERG, CATSPERT, CAV1, CAVIN2, CBLC, CBLL1, CBLN2, CBR4, CBS, CC2D1B, CCBE1, CCDC127, CCDC142, CCDC144A, CCDC144BP, CCDC144NL, CCDC148, CCDC149, CCDC150, CCDC59,
CCDC6, CCDC63, CCDC7, CCDC83, CCDC87, CCDC88A, CCDC90B, CCNL2, CCNT1, CCNYL1, CCPG1, CCR1, CCZ1, CCZ1B, CD24, CD274, CD55, CD80, CD82, CD8A, CDC14A, CDC16, CDC37L1, CDC42BPG, CDC42SE1,
CDC73, CDCA8, CDH11, CDH2, CDK17, CDK20, CDK5RAP3, CDKN2A, CDKN2B, CDKN2B-AS1, CDS2, CEBPA, CEBPB, CELF1, CELF5, CEMIP, CEMIP2, CENPA, CENPB, CENPF, CEP120, CEP135, CEP162, CEP20, CEP85,
CERCAM, CES3, CETN4P, CFAP184, CFAP58, CFL1P1, CGB1, CGB2, CGRRF1, CHAC2, CHD1L, CHD9, CHGB, CHMP5, CIAO3, CIB2, CIDEB, CILK1, CISD3, CISH, CLCF1, CLDN1, CLDN6, CLGN, CLIP3,
CLOCK, CLPB, CLTA, CLTB, CLU, CLUL1, CLXN, CNIH1, CNNM3, CNNM4, CNOT10, CNOT7, CNPY1, COCH, COG2, COG6, COG8, COIL, COL14A1, COL21A1, COL23A1, COL5A1, COL6A2, COL6A4P1, COMMD2,
COMMD6, COMMD8, COMTD1, COPS4, COPS8, COQ10A, COQ10B, CORO1C, COX15, COX7B, CPE, CPEB3, CPNE3, CPNE4, CPSF1, CPT2, CRACR2A, CRB2, CRBN, CREB3L4, CREG2, CREM, CRLF3, CRYBB2P1, CSDE1,
CSK, CSPP1, CSTF3, CT45A6, CT62, CTHRC1, CTPS1, CTR9, CUL5, CUX1, CWC27, CX3CL1, CXADR, CXCL2, CXCL3, CXCL5, CYB561, CYB561D1, CYB5A, CYB5R4, CYP4V2, CYRIB, DAB2, DAGLA, DAPK2,
DAPK3, DBNDD1, DCLRE1B, DCTN1, DCUN1D4, DDOST, DDX18, DDX20, DDX46, DDX47, DDX6, DECR2, DEF6, DEF8, DENND2C, DENND4B, DENND6B, DENR, DERA, DET1, DGAT1, DGAT2, DGKD, DHRS13, DHRS7,
DHX34, DHX8, DIAPH1, DIP2B, DIRC3, DMAC2, DNAJC11, DNAJC16, DNLZ, DNM1, DNM1L, DNMBP, DNMT3A, DNMT3B, DOC2GP, DOCK6, DOCK8, DOP1A, DPH2, DPH7, DPP8, DPP9, DPY19L1, DPYSL3, DRC2,
DTD1, DUSP11, DUSP18, DUSP3, DVL1, DYNC1LI2, DYNC2H1, DYNC2I1, DYNLL1, DYNLT2, DYNLT5, E2F1, EAF1, EARS2, ECD, ECE2, ECHDC2, ECI1, EDAR, EDN1, EDN2, EEF1AKMT2, EEF2K, EFHD1, EGR2,
EHD1, EHD2, EHD3, EHD4, EI24, EID2, EID2B, EIF1B, EIF1B-AS1, EIF2B2, EIF2B4, EIF2D, EIF2S1, EIF3G, EIF4EBP3, EIF5B, EIPR1, ELAPOR2, ELL3, ELMO2, ELMOD1, ELMOD2, ELOVL2, ELOVL7, EMC9,
EMID1, EML3, EMP2, ENDOG, ENOSF1, ENOX1, ENTPD6, EP300, EP400, EPB41L2, EPB41L4A-AS1, EPC2, EPHA1, EPHB1, EPHX1, EPM2A, EPOR, EPRS1, ERAP1, ERBB3, ERCC6, ERICH6, ERLIN2, ERMN, ERMP1,
ERP29, ESPL1, ESS2, ETFDH, ETS2, EXD1, EXD3, EXOG, EXOSC6, EXT2, EXTL3, F10, F2R, F5, FA2H, FADS1, FAF1, FAF2, FAM124A, FAM133B, FAM149B1, FAM162A, FAM167A, FAM171A2, FAM171B,
FAM193B, FAM199X, FAM225A, FAM225B, FAM234B, FAM3C, FAM43A, FAM47E-STBD1, FAM50B, FAM66B, FAM66C, FAM76A, FAM89B, FAM8A1, FANCI, FARS2, FASN, FBLN1, FBXL13, FBXL8, FBXO34, FBXO4, FBXO42, FBXO43, FBXO46,
FBXO47, FBXO6, FBXO7, FBXW5, FCHO2, FDX1, FGD6, FGF7, FGFBP2, FGFR1, FGFR4, FHIP2A, FIBIN, FIBP, FITM2, FLNB, FLRT3, FLT3LG, FNTB, FOXA3, FRA10AC1, FRG1, FRG1BP, FRMD4B, FRMD5,
FRMD6-AS1, FRS3, FRY, FSD1L, FTCDNL1, FTSJ3, FUCA1, FUNDC1, FUZ, FXN, FXR1, FXR2, FXYD7, FYTTD1, GAA, GAB1, GABPB2, GAL3ST4, GALNT11, GALNT14, GALNT16, GALNT18, GALNT4, GALT, GAMT,
GAPVD1, GATA6, GATAD1, GATB, GCFC2, GCHFR, GCLM, GDE1, GDF11, GDF15, GDPD1, GDPD2, GEM, GEMIN4, GFER, GFM1, GGACT, GGCX, GGNBP1, GGT7, GHITM, GJC3, GLB1L3, GLIPR1L1, GLIPR1L2,
GLOD5, GLTP, GLUD2, GMFB, GMPS, GNAI1, GNAS, GNPTAB, GOLM1, GOLPH3L, GOSR1, GOT2, GPAT4, GPATCH2, GPCPD1, GPER1, GPHA2, GPKOW, GPR156, GPR160, GPR3, GPR37L1, GPRC5B, GPRIN1, GPSM2,
GRAMD1C, GREB1L, GRIK4, GRIN2C, GRIN3B, GRK2, GRK4, GRPR, GSS, GSTA4, GSTM1, GSTP1, GSTZ1, GTF2F1, GTF2H2C, GTF2H2C_2, GTF2I, GTPBP10, GTPBP8, GTSE1, GUCY1B1, GUCY2EP, GUK1, GULP1, GUSBP1,
GUSBP4, GYG1, GYS1, H1-1, H3C11, H3C2, H4C4, H4C5, H6PD, HACD1, HACE1, HACL1, HAPLN2, HAUS6, HAUS7, HAX1, HBEGF, HBQ1, HCG11, HCN1, HDAC11, HDDC3, HEATR5A, HEBP2, HECTD2,
HECW2, HERC6, HEXIM2, HFE, HGF, HGSNAT, HIBCH, HIC1, HIF1A, HIF1AN, HILPDA, HINT3, HIVEP3, HLCS, HM13, HMBOX1, HMGB3P1, HMSD, HNRNPK, HNRNPU, HNRNPUL1, HOMER3, HOMEZ, HOOK2, HOXC10,
HOXD10, HPCA, HPD, HPS6, HS1BP3, HS3ST1, HS3ST3B1, HSBP1L1, HSD17B11, HSD17B6, HSD3B7, HSPA2, HSPA4L, HTR1E, HTR7, HYAL3, HYCC1, HYCC2, HYOU1, IARS1, IBA57, ICA1L, IDUA, IER2, IER3,
IFFO1, IFI27L2, IFI35, IFI6, IFT38, IFT46, IGBP1, IGF1, IGF1R, IGFBP5, IGSF9, IKBKE, IL12A, IL17REL, IL1RAP, IL6R, ILK, IMP4, INKA2, INO80D, INPP5B, INPP5E, INPP5F, INSIG2, INSYN2B,
INTS1, INTS3, INTS9, IPO9, IQGAP2, IRAG1-AS1, IRAK2, IRAK4, IRF9, IRS1, ISG20, ITGA1, ITGA10, ITGB3, ITM2C, ITPK1, ITPR2, IZUMO4, JADE1, JAK2, JDP2, JRK, JUP, KAT2B, KAT5,
KCNC1, KCNF1, KCNH1, KCNH4, KCNIP2, KCNJ11, KCNJ6, KCNK5, KCNT1, KCTD12, KCTD18, KCTD19, KCTD6, KDELR1, KDM3B, KHDC1, KHK, KIAA0513, KIAA1191, KIAA1328, KIAA1549, KIF20B, KIF21A, KIF27, KIF9-AS1,
KIFAP3, KIFBP, KITLG, KIZ, KLHDC2, KLHL27, KNL1, KRI1, KRIT1, KRT20, KRTCAP2, LAMA2, LAMB2, LAMC2, LAMC3, LAMTOR1, LATS2, LCN10, LENG1, LEO1, LIF, LIMA1, LIMK2, LIN37, LIN7B,
LIN7C, LIN9, LINC00235, LINC00240, LINC00254, LINC00466, LINC00475, LINC00482, LINC00526, LIX1, LMAN2L, LMBR1L, LMBRD1, LMCD1, LMO1, LMTK2, LOH12CR2, LPAR1, LPGAT1, LRFN2, LRIF1, LRIG2, LRRC36, LRRC42, LRRC4C,
LRRC59, LRRC71, LRRC8C, LRRC8C-DT, LRRTM3, LRWD1, LSM11, LTBR, LUC7L2, LXN, LYPD6, MACROH2A2, MALL, MAML2, MAN2C1, MANSC1, MAP2, MAP2K1, MAP3K20, MAP3K5, MAP4K2, MAP4K4, MAP4K5, MAP6D1, MAP7,
MAPK1, MAPK14, MAPK1IP1L, MAPK8IP3, MAPKBP1, MAPT, MARCHF3, MARCHF5, MARCHF7, MARK3, MARVELD2, MAST1, MAT2A, MAT2B, MAU2, MB, MBD2, MBTPS2, MCFD2, MCM10, MCM3AP-AS1, MDC1, MDFIC, MDM2, MDP1,
MEAF6, MECR, MED11, MED12L, MED17, MED23, MED25, MED4, MELTF, MELTF-AS1, MEST, MESTIT1, METAP1, METTL2A, METTL2B, METTL5, METTL6, MFGE8, MFSD11, MICAL1, MICAL3, MIEN1, MIF4GD, MILIP, MINAR1,
MINDY2, MIPEP, MIR100HG, MIR1247, MIR1281, MIR130A, MIR1322, MIR138-1, MIR145, MIR152, MIR155HG, MIR1915, MIR197, MIR22, MIR3185, MIR3189, MIR330, MIR3648-1, MIR3939, MIR4322, MIR449C, MIR4521, MIR636, MIR663A, MIS18BP1,
MKNK1, MKNK2, MKS1, MLLT10P1, MLLT11, MMAA, MME, MMP10, MMP14, MMP19, MND1, MOB1B, MOB3A, MOB3B, MOGS, MORF4L2, MOXD1, MPND, MPP2, MREG, MRGPRF, MRM3, MRPL17, MRPL23, MRPL34,
MRPL38, MRPL39, MRPL41, MRPL42, MRPL58, MRPS2, MRPS30, MRPS31, MRPS33, MRPS5, MS4A15, MSL1, MSN, MT1DP, MTDH, MTERF1, MTHFD1L, MTMR6, MTMR9, MUS81, MYBBP1A, MYBL1, MYC, MYCBPAP, MYH10,
MYH7B, MYO18A, MYO1B, MYO1D, MYOF, MYSM1, MZT2A, MZT2B, N4BP2, NAA20, NAA80, NABP2, NADK2, NAE1, NAPB, NBL1, NBN, NBPF10, NCBP2, NCEH1, NCK1, NCKAP1, NCKIPSD, NCOA3, NCOA4,
NCOA5, NCOR1, NDC1, NDST3, NDUFA6, NDUFA7, NDUFAB1, NDUFAF4, NDUFB10, NDUFB11, NDUFB3, NDUFB7, NDUFC1, NDUFV1, NECAP2, NEDD4, NEGR1, NEK5, NELFA, NEMF, NEURL3, NEXN, NFE2L2, NFE2L3, NFKBIA,
NFKBIL1, NFS1, NFU1, NHEJ1, NHLRC1, NIBAN2, NID1, NIP7, NIPAL3, NIPSNAP2, NKIRAS1, NLE1, NLRX1, NMB, NME1, NME1-NME2, NME9, NMT2, NMUR1, NOB1, NOC3L, NOL11, NOL7, NOL9, NOM1,
NOP10, NOTUM, NOXA1, NPPC, NPY1R, NR2C1, NRG2, NRIP2, NRP1, NRTN, NSG2, NSMCE1, NSMCE4A, NT5C, NTAN1, NTHL1, NTRK1, NTRK2, NUCB1, NUCKS1, NUDT16L1, NUDT17, NUDT22, NUDT3, NUP205,
NUP43, NUS1, NXN, NXPH3, OCRL, ODAD1, ODAD3, OLFML2A, OLFML3, OMA1, OPA1, OR2L13, OS9, OSBPL8, OSGEPL1, OTUD3, OVCA2, OXR1, OXTR, P2RX4, P2RY2, P4HA1, P4HA3, P4HTM, PABPC4,
PAFAH2, PAICS, PAIP2, PAK6, PALM3, PAN2, PANK2, PARK7, PARL, PARM1, PARP1, PARP10, PARP14, PARP16, PARP3, PAXBP1, PBLD, PCBD2, PCCB, PCDHA1, PCDHA2, PCDHA3, PCDHA4, PCDHA5, PCDHA6,
PCDHA7, PCDHAC1, PCDHB10, PCDHB14, PCDHB15, PCDHB18P, PCDHB2, PCDHB3, PCDHB5, PCDHB7, PCDHB9, PCDHGA10, PCDHGA11, PCDHGA12, PCDHGA2, PCDHGA3, PCDHGA4, PCDHGA6, PCDHGA9, PCDHGB2, PCDHGB3, PCDHGB7, PCDHGC3, PCGF5, PCNA,
PCNX1, PCP4, PCSK5, PDCD11, PDE4A, PDE5A, PDGFD, PDLIM1, PDLIM7, PDRG1, PDS5A, PDS5B, PDSS2, PDZD9, PEG10, PES1, PEX1, PF4V1, PFDN4, PFKFB2, PFKM, PGAM1, PHAX, PHF23, PHKG1,
PHLDA1, PHTF2, PIERCE2, PIGC, PIGH, PIGO, PIGU, PIH1D1, PIK3IP1, PIM1, PIN1, PINK1, PIP5K1C, PIPOX, PIR, PKHD1, PKIG, PKN2, PKN3, PKNOX2, PKP4, PLA2G3, PLAAT4, PLCB3, PLEKHA8P1,
PLEKHH3, PLEKHJ1, PLPP3, PLPP6, PLRG1, PLXNB3, PMPCB, PNKD, PNPLA4, PODNL1, POFUT3, POGLUT1, POLDIP3, POLH, POLM, POLR1F, POLR2C, POLR2D, POLR2H, POLR2J, POLR2J3, POLR2J4, POLR3A, POLR3B, POLR3E,
POMT2, POP1, POU2F1, POU5F2, PPA1, PPA2, PPARD, PPAT, PPIF, PPIH, PPIL4, PPIL6, PPM1F, PPM1N, PPME1, PPP1CA, PPP1CB, PPP1R14A, PPP1R37, PPP1R3D, PPP1R9A, PPP2CB, PPP4R3B, PPP6C, PRAME,
PRCD, PRCP, PRDM1, PRDM5, PRDX5, PRECSIT, PRELID1, PRELID2, PRICKLE2, PRICKLE3, PRIM1, PRIMPOL, PRKAA1, PRKAB1, PRKAB2, PRKAG1, PRKAR1A, PRKCG, PRKCQ, PRMT7, PRPF18, PRPF40B, PRPF6, PRPSAP1, PRR16,
PRR23B, PRRC2C, PRSS12, PRSS30P, PRSS48, PRTFDC1, PSAT1, PSD3, PSEN2, PSMB4, PSMB5, PSMB7, PSMC3IP, PSMC4, PSMD11, PSMD3, PSMD6, PSMD8, PSMD9, PSMG2, PTCD2, PTGER1, PTGS2, PTP4A2, PTPN18,
PTPN9, PTPRE, PTPRK, PTPRM, PTPRU, PUS7L, PXDC1, PXK, PXN, PXYLP1, PYGO2, QDPR, QRFP, QRICH1, QSER1, R3HCC1, RAB11A, RAB11FIP2, RAB12, RAB14, RAB21, RAB24, RAB2B, RAB32, RAB3IP,
RAB8A, RABAC1, RABGGTA, RABIF, RAD1, RAD21-AS1, RAD51D, RAD52, RADIL, RAI1, RALGAPA1, RANGAP1, RAPGEF3, RAPGEF6, RARS1, RASGEF1C, RASGRP1, RAX, RBBP6, RBM10, RBM15B, RBM17, RBM19, RBM34, RBM39,
RBM45, RBM47, RBM48, RBPJL, RCAN2, RCOR3, REEP5, RELT, REPS1, RERG, RETREG2, RETREG3, REV1, REXO2, RFESD, RFFL, RFK, RFT1, RGMB, RGPD5, RGPD8, RGS20, RGS9, RHCG, RHOC,
RHOJ, RHOT1, RHOT2, RIDA, RIF1, RIGI, RIMS1, RINT1, RIOK1, RMDN1, RMI1, RND3, RNF141, RNF144A, RNF146, RNF150, RNF152, RNF214, RNF215, RNF216, RNF216P1, RNF217-AS1, RNF224, RNF39, RNF43,
RNF7, RNLS, ROM1, ROMO1, ROR1, ROR2, RORA, RP9, RP9P, RPGR, RPIA, RPL10A, RPL11, RPL23AP82, RPL26, RPL26L1, RPL27, RPL29, RPL3, RPL36, RPL36A, RPL36A-HNRNPH2, RPL38, RPL5, RPLP0,
RPLP2, RPP14, RPP40, RPRD2, RPRM, RPS15, RPS19, RPS20, RPS26, RPS28, RPS3, RPS3A, RPS4X, RPUSD1, RRAGA, RRP1, RRP8, RRS1, RSAD1, RSBN1L, RSF1, RSL24D1, RSPH3, RSPO2, RTN4R,
RUBCN, RUFY2, RUFY4, RWDD3, RWDD4, RXFP3, SAAL1, SACK1D, SAE1, SAMD8, SARAF, SAT1, SCAF11, SCAF8, SCAI, SCAMP1, SCAP, SCARA5, SCARNA2, SCG2, SCN2A, SCN3A, SCNN1G, SCO1, SCO2,
SCRN2, SDC1, SDHAP3, SDHD, SEC14L1, SEC22C, SEC24B, SEC62, SECISBP2L, SELENOM, SELENOT, SEMA3G, SEMA5B, SENP1, SEPTIN7P2, SEPTIN9, SERTAD2, SETD1A, SETD2, SETDB2, SF3A3, SFI1, SFN, SGCE, SGCZ,
SGF29, SGK1, SGO2, SGPL1, SGPP1, SGSM3, SGTA, SH3BGRL3, SH3GL1, SH3GLB1, SH3RF1, SHC4, SHOC2, SIKE1, SIPA1, SIRT4, SKIC3, SLAIN2, SLC12A2, SLC13A5, SLC14A2, SLC16A14, SLC16A9, SLC19A1, SLC19A2,
SLC20A1, SLC22A17, SLC25A18, SLC25A22, SLC25A37, SLC25A38, SLC25A4, SLC25A42, SLC25A44, SLC25A48, SLC25A5-AS1, SLC25A51, SLC26A6, SLC27A2, SLC29A3, SLC2A10, SLC2A11, SLC30A5, SLC31A2, SLC35A1, SLC35B1, SLC35B2, SLC35B4, SLC36A1, SLC37A2,
SLC37A4, SLC38A11, SLC38A4, SLC39A1, SLC44A3, SLC48A1, SLC5A10, SLC60A2, SLC61A1, SLC67A2, SLC6A15, SLC7A6OS, SLC9A1, SLC9A4, SLC9A5, SLC9A8, SMARCC2, SMARCD1, SMPD2, SMTNL2, SNAPC5, SNAR-G1, SNAR-G2, SNHG11, SNHG20,
SNHG7, SNORA17A, SNORA52, SNORD111B, SNORD1C, SNORD42B, SNORD50A, SNORD50B, SNRPD1, SNRPE, SNX13, SNX16, SNX17, SNX18, SNX19, SNX2, SNX3, SNX7, SOAT1, SOCS2, SORL1, SOX13, SPAG7, SPAST, SPATA20,
SPATA2L, SPATS2, SPECC1, SPEF1, SPEF2, SPG11, SPOCD1, SPOCK1, SPOPL, SPRYD7, SPTB, SPTSSB, SREK1IP1, SRF, SRGAP1, SRGAP3, SRM, SRP9, SRRM3, SRRT, SRSF10, SRSF3, SRSF4, SRSF8, SRSF9,
SRXN1, SSBP1, SSBP4, SSNA1, ST13, ST3GAL5, ST6GALNAC2, STAG1, STAG2, STAG3L4, STAM2, STAMBPL1, STARD10, STAU2, STEAP1, STEAP1B, STEAP2, STIM2, STIP1, STK17A, STK4, STOML1, STON1, STXBP3, STYK1,
SUFU, SUGT1, SUGT1P3, SULF2, SUMF2, SVIL, SVIP, SWAP70, SYCE3, SYCP2L, SYNE2, SYNM, SYNRG, SYS1, SYS1-DBNDD2, TAB1, TACR1, TADA2B, TAF12, TAF13, TAF1B, TAF1C, TAFA2, TALDO1, TAMM41,
TARS2, TBC1D14, TBC1D2, TBC1D25, TBC1D9B, TBCE, TBPL1, TBPL2, TBX1, TBX6, TCAM1P, TCERG1, TCHP, TCN2, TCTN3, TDP2, TDRD7, TDRKH, TEF, TEN1, TEN1-CDK3, TESK2, TEX261, TFAM, TFAP4,
TFPI2, TGFB1, TGFBI, TGM2, THAP2, THAP8, THOC2, THOC5, THUMPD1, THYN1, TIGD7, TIMCC, TIMM8B, TIMP2, TIPARP, TIPARP-AS1, TIPRL, TIRAP, TK1, TLCD1, TLCD5, TLE3, TLL2, TLR1, TLR10,
TLR5, TLR6, TM2D3, TM7SF3, TMBIM1, TMBIM6, TMC5, TMC7, TMCO1, TMCO4, TMCO6, TMED1, TMED3, TMED8, TMEM106A, TMEM106C, TMEM128, TMEM131L, TMEM134, TMEM144, TMEM150A, TMEM170A, TMEM179B, TMEM18, TMEM184A,
TMEM184C, TMEM201, TMEM208, TMEM219, TMEM221, TMEM242, TMEM255B, TMEM272, TMEM33, TMEM44, TMEM50B, TMEM51, TMEM65, TMEM69, TMEM97, TMOD4, TMSB10, TMT1B, TMX4, TNFRSF14, TNFRSF21, TNFSF12, TNFSF12-TNFSF13, TNIP2, TNR,
TNS1, TNS3, TOLLIP, TOM1, TOM1L1, TOMM20L, TOMM22, TOMM6, TONSL, TOR2A, TOX4, TP53BP2, TP53I11, TP53RK, TPD52L1, TPGS2, TPH2, TPPP3, TPR, TPRA1, TPST1, TPTE2P1, TPTE2P6, TRA2B, TRAF1,
TRAF4, TRAF6, TRAM1, TRAPPC11, TRAPPC12, TRAPPC3, TRAPPC5, TRAPPC6A, TREX1, TRIB3, TRIM14, TRIM3, TRIM41, TRIOBP, TRO, TRPC4AP, TRPM7, TRPT1, TSC2, TSC22D3, TSEN2, TSFM, TSLIG3C, TSPAN6, TSSK3,
TTC13, TTC31, TTC33, TTC5, TTC7B, TTLL4, TTPAL, TUBB2A, TUBBP5, TUBG1, TUBGCP5, TUBGCP6, TUFM, TWF1, TWIST2, TWSG1, TXNRD1, TYSND1, TYW5, U2AF1, U2AF2, UBA6, UBAC1, UBASH3B, UBE2D1,
UBE2L6, UBE2O, UBE2Q2P1, UBE2Z, UBE3A, UBE3D, UBFD1, UBL7, UBQLN4, UBR2, UBR7, UBTD2, UBXN2B, UBXN4, UFL1, ULK3, UNC13B, UNC5B, UNC79, UQCRC1, UQCRQ, USF3, USP15, USP2, USP21,
USP4, USP42, UTP23, UTP25, UTP6, VDR, VEZT, VIM, VIRMA, VPS13A, VPS13C, VPS13D, VPS18, VPS25, VPS36, VPS37A, VPS37D, VPS4A, VPS8, VTA1, VTI1A, VTI1B, WARS2, WDFY3-AS2, WDR19,
WDR38, WDR41, WDR70, WFDC10A, WIF1, WIPF2, WNT1, WRAP73, WRNIP1, WWOX, XKR8, XPNPEP3, XPO5, XPR1, XTBD1, XYLB, YDJC, YKT6, YLPM1, YTHDC2, YTHDF2, ZBBX, ZBED11, ZBED3, ZBTB11,
ZBTB33, ZBTB39, ZBTB45, ZC3H10, ZC3H12C, ZC3H13, ZC3H7A, ZC3H7B, ZC4H2, ZCCHC4, ZCCHC8, ZCCHC9, ZDHHC1, ZDHHC18, ZDHHC5, ZDHHC6, ZDHHC8BP, ZEB2, ZFAND4, ZFC3H1, ZFP36L1, ZFP62, ZFP64, ZNF114, ZNF133,
ZNF134, ZNF14, ZNF140, ZNF180, ZNF197, ZNF202, ZNF212, ZNF219, ZNF22, ZNF221, ZNF25, ZNF256, ZNF266, ZNF268, ZNF280A, ZNF280C, ZNF282, ZNF3, ZNF337, ZNF34, ZNF341, ZNF346, ZNF354A, ZNF354B, ZNF398,
ZNF417, ZNF425, ZNF462, ZNF480, ZNF491, ZNF502, ZNF548, ZNF554, ZNF555, ZNF559-ZNF177, ZNF560, ZNF564, ZNF565, ZNF568, ZNF582, ZNF585A, ZNF589, ZNF593, ZNF594, ZNF600, ZNF605, ZNF607, ZNF611, ZNF620, ZNF627,
ZNF638, ZNF649, ZNF674, ZNF691, ZNF697, ZNF70, ZNF701, ZNF702P, ZNF746, ZNF75A, ZNF75D, ZNF761, ZNF765, ZNF767P, ZNF772, ZNF783, ZNF786, ZNF814, ZNF829, ZNF83, ZNF833P, ZNF843, ZNHIT2, ZNHIT6, ZRANB2,
ZSCAN12, ZSCAN21, ZYG11A
